Phenotype: chemical compound accumulation: increased (flucytosine)
Species: Nakaseomyces glabratus CBS 138
Database: Candida Genome Database phenotype annotations
Parent terms: is a chemical compound accumulation: increased

Genes whose perturbation gives this phenotype (2):
- FPS1 (Fps1p): null, haploid, classical genetics PMID:26267134
- FPS2 (MIP/aquaporin family protein): null, haploid, classical genetics PMID:26267134
